Organism: Homo sapiens
Source: Gene Ontology annotations
Aspect: biological process
Evidence codes: IDA direct assay; IEA electronic annotation; IMP mutant phenotype

Genes annotated directly (6):
- GXYLT1 (glucoside xylosyltransferase 1): involved in, IDA PMID:19940119; IEA
- GXYLT2 (glucoside xylosyltransferase 2): involved in, IDA PMID:19940119; IEA
- POGLUT1 (protein O-glucosyltransferase 1): involved in, IMP PMID:27807076; IDA PMID:30127001; IEA
- POGLUT2 (protein O-glucosyltransferase 2): involved in, IDA PMID:30127001; IMP PMID:34411563; IEA
- POGLUT3 (protein O-glucosyltransferase 3): involved in, IDA PMID:30127001; IMP PMID:34411563; IEA
- XXYLT1 (xyloside xylosyltransferase 1): involved in, IDA PMID:22117070; IDA PMID:8982869

GO term: protein O-linked glycosylation via glucose
A glycoprotein biosynthetic process starting with the covalent linkage of a glucose via a beta-glycosidic bond to the oxygen atom of a serine, threonine or tyrosine side chain in a protein, which can be further elongated with the sequential addition of sugar units resulting in the formation of a protein O-linked glycan.
Identifier: GO:0180059
Parent terms: is a protein O-linked glycosylation
